Organism: Homo sapiens
Source: miEAA, NPInter mature

microRNAs (9):
hsa-miR-103a-2-5p, hsa-miR-15b-5p, hsa-miR-16-1-3p, hsa-miR-195-3p, hsa-miR-424-5p, hsa-miR-497-3p, hsa-miR-503-3p, hsa-miR-551a, hsa-miR-551b-5p

microRNA set: SLC52A2
